Disease: Lichen Planus, Oral
Species: Homo sapiens
Database: DisGeNET, all sources
UMLS: C0206139
Class: Disease or Syndrome

Score 0.1 to 0.3 (4):
IFNG, IL10, TNF, TP53

Score below 0.1, mostly text-mined (253):
TLR4, IL6, TLR2, IL4, CXCL8, MMP9, PTGS2, FOXP3, MIR27B, BCL2, IL1B, IL17A, RPE65, CCL5, UVRAG, TP63, CKAP4, MIR155, MIR203A, CCND1, CD44, CDKN2A, CCR5, CYP2D6, DEFB4A,
MTOR, HIF1A, HMGB1, IGF1, CXCL10, MT-CO2, SPP1, VDR, IL22, MIR137, MIR146A, MIR21, MTCO2P12, H3P10, ACTB, AKT1, CD14, CDKN1A, CRP, CXCR3, IL2RA, IL9, IL18, ISG20, KDR,
KRT19, MBL2, MDM2, CXCL9, TERC, TG, TGFB1, TLR3, VEGFA, PPIG, IL23A, MAP1LC3B, TSLP, IL33, NLRP3, MIR125A, DEFB4B, AANAT, ACVRL1, AGER, ALB, BAX, BGN, CEACAM1, BSG,
CALML3, CASP3, CAV1, CCA1, CD1A, MS4A1, CD86, CD34, CD40, CD68, CDH1, COX8A, CLDN4, CLDN7, CPOX, CST2, CTNNB1, CTRL, CYP24A1, CYP27B1, DEFB1, DNMT1, DNMT3B, DSC1, DSG1,
EGFR, EIF4EBP1, FLG, FLT4, NR5A1, GATA3, GEM, HLA-C, HNMT, HP, HES1, TNC, ICAM1, IFNA1, IFNA13, IL1A, IL12A, ITGA4, ITGAL, ITGAM, ITGAX, ITGB2, IVL, KIR3DL1, KRT15,
LBR, LGALS3, LTA, LUM, MCAM, MGMT, CIITA, MMP1, MMP2, MPO, ABCC1, MTHFR, MUC1, MYC, NCAM1, NGF, NGFR, NOS3, NOTCH1, NTRK1, PCNA, PDCD1, PDE4B, ABCB1, PLD2,
MAPK3, PRL, RAD51, RHO, S100A9, CCL2, CCL17, SDC1, SELE, SLC6A4, SLPI, SNCA, SOX4, TRIM21, STAT1, STAT3, STIM1, ZEB1, TRBV20OR9-2, TGM1, TGM3, TIMP1, TNFRSF1B, TNNC1, TOP2A,
TP53BP1, TRAF6, TSHR, TWIST1, SUMO1, VCAM1, VIM, TRPV1, CSRP3, CDR3, ULK1, VAMP4, GMPS, PER2, TRPA1, CLDN1, BUB3, COX5A, ABCG2, EBI3, SEMA4D, PDPN, POSTN, PLK2, CCL27,
ITGA11, NT5C2, TBC1D9, SYNE1, SRGAP2, COTL1, BBC3, CD274, TAS2R13, F11R, TLR8, HDAC7, KRT20, DDIT4, MYDGF, SLC12A9, TRIB3, IL21, HRH4, IL25, MARCKSL1, WLS, HMGB4, AWAT2, BCL9L,
ATG9B, TSPAN33, MIR122, MIR136, MIR15B, MIR19A, MIR200A, MIR214, MIR216A, MIR26B, MIR29B1, MIR29B2, MIR31, MIR320A, MIR34A, MIR375, MIR362, MIR562, MIR603, MUC5B, CCR2, MIR802, PSS, MIR216B, MIR4731,
MIR4801, MIR8485, LOC107987479
